Organism: Homo sapiens
Source: Gene Ontology annotations
Aspect: biological process
Evidence codes: TAS traceable author statement

Genes annotated directly (1):
- FCGR2B (Fc gamma receptor IIb): involved in, TAS PMID:26683154

GO term: regulation of B cell antigen processing and presentation
Any process that modulates the frequency, rate, or extent of B cell antigen processing and presentation.
Identifier: GO:0002622
Synonyms: regulation of B lymphocyte antigen processing and presentation; regulation of B-cell antigen processing and presentation; regulation of B-lymphocyte antigen processing and presentation
Parent terms: is a regulation of antigen processing and presentation; is a regulation of B cell mediated immunity
Regulates: regulates B cell antigen processing and presentation
